NMCG1 CENTRAL NERVOUS SYSTEM
Homo sapiens, Enrichr library Cancer Cell Line Encyclopedia

Set type: genes highly expressed in a cancer cell line relative to other lines
Resource: https://portals.broadinstitute.org/ccle/home

Genes (139):
- MARCHF10
- ABTB3 (ankyrin repeat and BTB domain containing 3)
- ADGRL4 (adhesion G protein-coupled receptor L4)
- AGTR1 (angiotensin II receptor type 1)
- AK5 (adenylate kinase 5)
- ALG13 (ALG13 UDP-N-acetylglucosaminyltransferase subunit)
- ANKS1B (ankyrin repeat and sterile alpha motif domain containing 1B)
- AQP4 (aquaporin 4)
- ATG4A (autophagy related 4A cysteine peptidase)
- BST1 (bone marrow stromal cell antigen 1)
- C15orf62 (chromosome 15 open reading frame 62)
- C1GALT1C1 (C1GALT1 specific chaperone 1)
- C7 (complement C7)
- C7orf57 (chromosome 7 open reading frame 57)
- CACNA2D1 (calcium voltage-gated channel auxiliary subunit alpha2delta 1)
- CCDC102B (coiled-coil domain containing 102B)
- CCDC152 (coiled-coil domain containing 152)
- CCDC70 (coiled-coil domain containing 70)
- CCL26 (C-C motif chemokine ligand 26)
- CD1D (CD1d molecule)
- CDH4 (cadherin 4)
- CDO1 (cysteine dioxygenase type 1)
- CHM (CHM Rab escort protein)
- CHST1 (carbohydrate sulfotransferase 1)
- CNIH3 (cornichon family AMPA receptor auxiliary protein 3)
- COL4A6 (collagen type IV alpha 6 chain)
- CORO2B (coronin 2B)
- CPA6 (carboxypeptidase A6)
- CSMD2 (CUB and Sushi multiple domains 2)
- CTNNA2 (catenin alpha 2)
- CUL4B (cullin 4B)
- DDIT4L (DNA damage inducible transcript 4 like)
- DDO (D-aspartate oxidase)
- DKK2 (dickkopf Wnt signaling pathway inhibitor 2)
- DMRT1 (doublesex and mab-3 related transcription factor 1)
- DNAI3 (dynein axonemal intermediate chain 3)
- DRD2 (dopamine receptor D2)
- DRP2 (dystrophin related protein 2)
- EDIL3 (EGF like and discoidin domains 3)
- ESM1 (endothelial cell specific molecule 1)
- ESRG (embryonic stem cell related)
- EXTL3 (exostosin like glycosyltransferase 3)
- EYS (EGF-like photoreceptor maintenance factor)
- F13A1 (coagulation factor XIII A chain)
- FABP7 (fatty acid binding protein 7)
- FLG (filaggrin)
- FNDC4 (fibronectin type III domain containing 4)
- FOXG1 (forkhead box G1)
- FRMPD4 (FERM and PDZ domain containing 4)
- GABBR2 (gamma-aminobutyric acid type B receptor subunit 2)
- GLB1L3 (galactosidase beta 1 like 3)
- GRIA1 (glutamate ionotropic receptor AMPA type subunit 1)
- GRIA3 (glutamate ionotropic receptor AMPA type subunit 3)
- GTF2F2 (general transcription factor IIF subunit 2)
- HOPX (HOP homeobox)
- HOXB3 (homeobox B3)
- HOXB8 (homeobox B8)
- HS3ST5 (heparan sulfate-glucosamine 3-sulfotransferase 5)
- HTR1F (5-hydroxytryptamine receptor 1F)
- HTR7 (5-hydroxytryptamine receptor 7)
- IL11 (interleukin 11)
- IL1RAPL1 (interleukin 1 receptor accessory protein like 1)
- ITGA11 (integrin subunit alpha 11)
- ITGA7 (integrin subunit alpha 7)
- JPH2 (junctophilin 2)
- KCNJ2 (potassium inwardly rectifying channel subfamily J member 2)
- KCTD4 (potassium channel tetramerization domain containing 4)
- KDR (kinase insert domain receptor)
- KLF14 (KLF transcription factor 14)
- KLHL4 (kelch like family member 4)
- LHCGR (luteinizing hormone/choriogonadotropin receptor)
- LHX1 (LIM homeobox 1)
- LINC00052 (long independently transcribed non-coding RNA 52)
- LINC01551 (long independently transcribed non-coding RNA 1551)
- LINC02915 (long independently transcribed non-coding RNA 2915)
- LOC100507466
- LOC283392
- LRRC17 (leucine rich repeat containing 17)
- LRRC2 (leucine rich repeat containing 2)
- MEGF10 (multiple EGF like domains 10)
- MFAP5 (microfibril associated protein 5)
- MLC1 (modulator of VRAC current 1)
- MPP4 (MAGUK p55 scaffold protein 4)
- MRPS6 (mitochondrial ribosomal protein S6)
- NDP (norrin cystine knot growth factor NDP)
- NEFL (neurofilament light chain)
- NGEF (neuronal guanine nucleotide exchange factor)
- NHERF2 (NHERF family PDZ scaffold protein 2)
- NR2E1 (nuclear receptor subfamily 2 group E member 1)
- NRG2 (neuregulin 2)
- NTM (neurotrimin)
- NTNG1 (netrin G1)
- NTRK3 (neurotrophic receptor tyrosine kinase 3)
- PAK3 (p21 (RAC1) activated kinase 3)
- PAPPA (pappalysin 1)
- PCDH17 (protocadherin 17)
- PCDHGA11 (protocadherin gamma subfamily A, 11)
- PDE1C (phosphodiesterase 1C)
- PLA2G7 (phospholipase A2 group VII)
- PLD5 (phospholipase D family member 5)
- PORCN (porcupine O-acyltransferase)
- POU3F2 (POU class 3 homeobox 2)
- PRSS33 (serine protease 33)
- PSMD10 (proteasome 26S subunit, non-ATPase 10)
- PTHLH (parathyroid hormone like hormone)
- RAB9B (RAB9B, member RAS oncogene family)
- RHOJ (ras homolog family member J)
- RORB (RAR related orphan receptor B)
- SBSPON (somatomedin B and thrombospondin type 1 domain containing)
- SERTM1 (serine rich and transmembrane domain containing 1)
- SH2D1B (SH2 domain containing 1B)
- SHC4 (SHC adaptor protein 4)
- SLC25A18 (solute carrier family 25 member 18)
- SLC38A4 (solute carrier family 38 member 4)
- SLC5A3 (solute carrier family 5 member 3)
- SNPH (syntaphilin)
- SOD3 (superoxide dismutase 3)
- SORCS3 (sortilin related VPS10 domain containing receptor 3)
- SOX3 (SRY-box transcription factor 3)
- SYTL5 (synaptotagmin like 5)
- TACR1 (tachykinin receptor 1)
- TCEAL7 (transcription elongation factor A like 7)
- THSD4 (thrombospondin type 1 domain containing 4)
- TLR4 (toll like receptor 4)
- TMEM171 (transmembrane protein 171)
- TMEM178A (transmembrane protein 178A)
- TMEM221 (transmembrane protein 221)
- TMEM255A (transmembrane protein 255A)
- TMEM35A (transmembrane protein 35A)
- TNFRSF10C (TNF receptor superfamily member 10c)
- TNFSF18 (TNF superfamily member 18)
- TNFSF4 (TNF superfamily member 4)
- TRHDE (thyrotropin releasing hormone degrading enzyme)
- TXK (TXK tyrosine kinase)
- UBE2A (ubiquitin conjugating enzyme E2 A)
- VAT1L (vesicle amine transport 1 like)
- VGLL2 (vestigial like family member 2)
- WDR44 (WD repeat domain 44)
- ZNF365 (zinc finger protein 365)
